negative regulation of intracellular signal transduction
Mus musculus, Gene Ontology annotations

Any process that stops, prevents or reduces the frequency, rate or extent of intracellular signal transduction.

Identifier: GO:1902532
Synonyms: down regulation of intracellular signal transduction; down regulation of intracellular signaling chain; down-regulation of intracellular signal transduction; down-regulation of intracellular signaling chain; downregulation of intracellular signal transduction; downregulation of intracellular signaling chain
Parent terms: is a negative regulation of signal transduction; is a regulation of intracellular signal transduction
Regulates: negatively regulates intracellular signal transduction
Child terms with annotated genes: negative regulation of TOR signaling (93); negative regulation of intracellular steroid hormone receptor signaling pathway (46); negative regulation of hippo signaling (26); negative regulation of peroxisome proliferator activated receptor signaling pathway (6); negative regulation of cytoplasmic pattern recognition receptor signaling pathway (72); negative regulation of canonical NF-kappaB signal transduction (107); negative regulation of MAPK cascade (190); negative regulation of retinoic acid receptor signaling pathway (7); negative regulation of calcium-mediated signaling (24); negative regulation of small GTPase mediated signal transduction (74); negative regulation of phosphatidylinositol 3-kinase/protein kinase B signal transduction (76); negative regulation of SMAD protein signal transduction (26); negative regulation of stress-activated protein kinase signaling cascade (8); negative regulation of vitamin D receptor signaling pathway (2); negative regulation of protein kinase C signaling (1); negative regulation of nitric oxide-cGMP mediated signal transduction (9); negative regulation of cAMP/PKA signal transduction (32); negative regulation of phospholipase C/protein kinase C signal transduction (3); negative regulation of endoplasmic reticulum unfolded protein response (20); negative regulation of non-canonical NF-kappaB signal transduction (33); negative regulation of signal transduction by p53 class mediator (45); negative regulation of cell cycle checkpoint (8); negative regulation of hypoxia-inducible factor-1alpha signaling pathway (3); negative regulation of SREBP signaling pathway (4); negative regulation of intrinsic apoptotic signaling pathway (111)
Aspect: biological process
Further genes annotated only to more specific terms: 816
Evidence codes: IDA direct assay; IEA electronic annotation; IMP mutant phenotype; ISO sequence orthology

Genes annotated directly (8):
- Ctnnd1 (catenin delta 1): involved in, ISO
- Hacd3 (3-hydroxyacyl-CoA dehydratase 3): involved in, IDA (negatively regulates intracellular signal transduction) PMID:10747961
- Lyn (Lyn proto-oncogene, Src family tyrosine kinase): involved in, IMP PMID:14525964
- Phlpp1 (PH domain and leucine rich repeat protein phosphatase 1): involved in, ISO
- Slc8a1 (solute carrier family 8 (sodium/calcium exchanger), member 1): acts upstream of or within, IMP (occurs in hippocampal formation; has input UniProtKB:Q9UQM7) PMID:29274751
- Slc8a3 (solute carrier family 8 (sodium/calcium exchanger), member 3): acts upstream of or within, IMP (occurs in hippocampal formation; has input UniProtKB:Q9UQM7) PMID:29274751
- Spred1 (sprouty protein with EVH-1 domain 1, related sequence): involved in, IDA (has input Stat3; has input Dyrk1a) PMID:20736167; IEA; ISO
- Spred2 (sprouty-related EVH1 domain containing 2): involved in, IDA (has input Stat3; has input Dyrk1a) PMID:20736167; IEA; ISO

Genes annotated directly: involved in, IEA (8):
- Abl1 (Abl proto-oncogene 1, non-receptor tyrosine kinase)
- Abl2 (ABL proto-oncogene 2, non-receptor tyrosine kinase)
- Chrna7 (cholinergic receptor, nicotinic, alpha polypeptide 7)
- Flcn (folliculin)
- Itch (itchy, E3 ubiquitin protein ligase)
- Ncor1 (nuclear receptor co-repressor 1)
- Rnf167 (ring finger protein 167)
- Wfs1 (wolframin ER transmembrane glycoprotein)
